GOBP_NEURAL_PLATE_PATTERN_SPECIFICATION
Mus musculus, MSigDB 2026.2.Mm, GO biological process

neural plate pattern specification

Exact source: GO:0060896

Members (7):
- Bmpr1a (bone morphogenetic protein receptor, type 1A)
- C2cd3 (C2 calcium-dependent domain containing 3)
- Celsr2 (cadherin, EGF LAG seven-pass G-type receptor 2)
- Nog (noggin)
- Ptch1 (patched 1)
- Ssbp3 (single-stranded DNA binding protein 3)
- Tbx18 (T-box18)
